Organism: Homo sapiens
Source: Enrichr library Enrichr Users Contributed Lists 2020
Set type: gene lists contributed by users
Resource: https://maayanlab.cloud/Enrichr

Genes (16):
HBEGF SLC16A5 GATA3 LYN RUNX3 RASGRF2 TGFB2 GRTP1 CDYL2 EGFR FRAS1 ERG RIT1 ST6GALNAC5 JAK1 RHOU

Gene list: breast cancer, dataset: 4giu1
